Organism: Mus musculus
Source: Alliance of Genome Resources disease annotations
Evidence codes: IEA electronic annotation; TAS traceable author statement

Associated genes (2):
- Afg3l1 (AFG3-like AAA ATPase 1): implicated via orthology, IEA based on AFG3 (Sce), YTA12 (Sce)
- Afg3l2 (AFG3-like AAA ATPase 2): implicated, TAS (Afg3l2<Emv66>) PMID:19625515 | implicated via orthology, IEA based on AFG3 (Sce), AFG3L2 (Hsa), YTA12 (Sce)

Disease: spinocerebellar ataxia 28
An autosomal dominant cerebellar ataxia that is characterized by progressive ataxia, dysarthria, hyperreflexia, ophthalmoparesis, nystagmus and ptosis, and has material basis in mutation in the AFG3L2 gene.
Identifier: DOID:0050977
Synonyms: SCA28; spinocerebellar ataxia type 28
Parent terms: is a autosomal dominant cerebellar ataxia
